# SKI (SKI proto-oncogene)

Organism: Homo sapiens
Source: ChEA3 tissue library, all tissues
Content: genes co-expressed with the factor in samples of this tissue

Co-expressed genes (300):
CIC, MINK1, ATN1, ZC3H7B, SBF1, PRR12, SCAF1, NCOR2, TAOK2, SRRM2, UPF1, PRRC2A, BCL9L, PIP5K1C, ATXN7L3, MPRIP, REXO1, GNB1, MAPK8IP3, PKD1, PRRC2B, CDC42BPB, RP11-958N24.1, ERF, SIN3B,
PKD1P1, ZDHHC8, SF1, BTBD2, ZNF865, SRCAP, LENG8, HNRNPUL1, INTS1, MLLT1, TMEM259, ATXN2L, SELENON, PTPN23, SETD1B, WIZ, SNRNP70, PHRF1, DAB2IP, NDST1, LRP1, KHSRP, CSNK1G2, PPP1R9B, POLR2A,
MEGF8, ANAPC2, PRKACA, TLE5, PBX2, KDM5C, SEPTIN9, ABL1, DNM2, U2AF2, PPP1R12C, PACS1, MLLT6, TNRC18, MYH9, ANKRD52, PLEKHM2, NACC1, STRN4, NFIX, TMEM184B, HNRNPUL2, MXD4, KMT2D, NACC2,
FBRS, KMT2B, FAM168B, ARHGEF17, TFE3, RAPGEF1, PLCG1, BAG6, MTSS2, ACAP3, CAMTA2, ACIN1, MGRN1, SYNGAP1, RP11-1212A22.1, SUPT6H, TRIM8, AKT1, CENPB, SUN2, ZBTB4, RALGDS, FBXL19, AP3D1, PPP3R1,
CCAR2, ADD1, NFE2L1, POM121, MAP7D1, MAP4, ARHGEF11, USF2, HDAC7, MEF2D, GSK3A, FBRSL1, CHD3, SEC16A, HCFC1, NFIC, MTCL2, PCNX3, TNPO2, TIMP2, EEF2, WDTC1, SPOCK2, INPPL1, SPTAN1,
CEP170B, PNPLA6, CNOT12, TTYH3, GATAD2A, INF2, CNOT3, ULK1, IQSEC1, RAI1, ZMIZ2, PRKCSH, DCAF15, NEURL4, CD81, SDF4, LTBP3, KLF16, GANAB, RAB35, SZRD1, SUPT5H, FLNA, NISCH, ARHGAP35,
MTA1, APP, DGKZ, CTIF, ACTN4, SAMD4B, SLC12A4, KLC2, CARM1, TBC1D9B, PXN, TRAF7, NUMA1, TNK2, CAPN15, TLN1, CLPTM1, XAB2, GNAI2, UBTF, CALM3, ABHD17A, TGFB1, ABCA2, GLYR1,
SREBF2, SYMPK, PIEZO1, CABIN1, DNAJB2, SCRIB, DVL3, CHERP, BCAR1, NELFB, HNRNPL, EML3, CHPF2, FAM168A, TOM1L2, RERE, GIT1, MYO9B, LZTS2, EPN1, DNAJC5, RASA3, ZSWIM8, PPP6R1, CREBBP,
NUCB1, SH3BP5L, ZNF316, GNB2, SBNO2, ZNF777, PTBP1, GAK, LAMB2, PLXNB2, KLF13, MAML1, ZER1, ATG2A, TSPAN9, DYNLL2, PI4KA, LASP1, KDM2A, GTF3C1, DVL1, MYO1C, ADGRA2, SETD1A, PKN1,
CAPNS1, DGCR2, ZNF592, PER1, SF3A2, PPARD, RAB11FIP5, LDB1, PTPA, ZYX, WDR81, ITPK1, KIF1C, CLSTN3, ZCCHC24, HTT, RAVER1, SH3PXD2A, LRP10, GBF1, CTDSP2, RUSF1, MGAT4B, KCTD2, RAB5B,
MRC2, SCARF2, ACTN1, EHD2, HIRA, CPSF7, POFUT2, PRPF8, AGAP3, CAMKK2, ARF3, WDR82, GPR107, MAZ, ABR, USP19, TRIM28, SMG5, EP400, RANGAP1, COL18A1, CLASRP, ARHGEF2, MIB2, TRRAP,
SORBS3, PTMS, ARHGEF25, LMF2, SMG6, NLGN2, FAM53B, LLGL1, ILF3, RIPOR1, CLCN7, EIF4G1, SLC38A10, BCL2L2, SGSM2, TCF20, SENP3, LTBP4, FUS, MAN2C1, LRP3, NOP9, CDC42EP1, MOGS, KDM6B
